Organism: Mus musculus
Source: DIANA-TarBase v9 (part 1 of 2)

Targets supported by HITS-CLIP (4910):
Hp1bp3, Itpkb, Naga, Bnip2, F9, Med9, Uba6, Chd7, Cdk19, Tbc1d4, Cbx8, Nf1, Zzz3, Mef2c, Pik3r1, Rreb1, Aff4, Pdxdc1, Rab3gap1, Hsd3b3, Dock1, Snx4, Dysf, Hadha, Eml4,
Fbxo33, Golm1, Suox, Sirpa, Col1a2, Abca1, Cep15, Extl3, Blmh, Spen, Traf3, Dram2, Msra, Tmx4, Clasp1, L3mbtl2, Cenpn, Utp4, Tut1, Tbpl1, Phf2, Orc4, Abcc1, Uqcrc1, Zfyve1,
Tmem38a, Pim3, Pom121, Ell, Zeb1, Ccdc86, Ywhag, Ergic1, Edc4, Ncapd2, Cdc7, Hspa5, Limch1, Nrep, Camta1, Csk, Pdhx, Pbx2, Ppp6r1, Ccnd2, Pacsin2, Erap1, Atg7, Pola1, Map3k12,
Sptan1, Ahdc1, Pls3, Arl6ip1, Phf13, Sbf2, Pdzd2, Ifrd2, Fam234a, Slc36a4, Ikbke, Ift172, Slc67a2, Acot2, Gipc1, Arcn1, Setd1a, R3hdm1, Ostm1, Upf2, Commd4, Usp21, Pigg, Ep300, Mndal,
Cry2, Myef2, Sptlc2, Slc38a2, Tnfrsf8, Cdc40, Crkl, Dock9, Srr, Tmf1, Mcf2l, Zap70, Ptpn9, Fbxw7, Hnrnpl, 1110002E22Rik, Stk39, Ech1, Afg3l1, Psma7, Rplp2-ps1, Dido1, Sval3, Gvin2, Asic2,
Ryk, Psme3, Cct4, Mtus1, Eml2, Ptprd, Gramd1b, Maf, Cdip1, Osbpl9, Svep1, St8sia1, Cdk18, Gpd2, Cxxc5, Ftcd, Arl6, Gm45234, Pla2g6, Acsm5, Ddx39a, Ppp1r8, Zbtb34, Ajm1, Prelid1,
Ankrd54, Arpc1b, Sos2, Eif1b, Ddhd1, Ptprs, Syne1, Gfi1, Tbc1d10b, Rlf, Gosr2, Fem1b, Cit, Ppargc1a, Klhdc8a, Sybu, Rnf113a2, Zfp644, Ctsd, Pak1ip1, Disp1, Itgav, Acvr1, Lamc1, Dctn4,
Zfp518b, Zfp955b, Helb, Nbea, Agt, Anapc1, Serinc3, Pcif1, Hsd11b1, Usp36, Top1, Arrb1, Scaf11, Ubash3a, Serinc1, Tasor2, Plagl2, Smarcd3, Ifngr1, Plppr4, Safb, Ago4, Nudt3, Tbc1d9b, Atp2b2,
S100pbp, Pex11b, Rhot1, Lemd2, Uqcc1, Bsn, Ikbip, Twf1, Dpys, Agxt2, Sfxn3, Bcam, Mmp19, Chordc1, Mob4, Arhgap11a, Zcchc3, Rab3gap2, Rnasel, Pkd2, Far1, Ccdc6, Sos1, Tlr3, Synj1,
Nbn, Galnt3, Grik3, Trim23, Med12, Ostc, Klhl9, Twf2, Ifi27, Ggnbp2, Ube2r2, Ercc6l2, Gpm6b, Cnst, Ankrd28, Synpo2l, Dock10, Gla, Ahnak, Adra2b, Tle3, Srebf2, Septin9, Mlh3, Mknk1,
Myzap, Pptc7, Gnl1, Kank1, Map2k3, Sh3bgrl3, Ubr4, Atp7a, Npas2, Sgk3, Ric1, Eeig2, Mrs2, Rcor1, Oxct1, Zfp710, Dpf1, Vmn2r39, Syt12, Erlec1, Ypel2, Hdac4, Crnkl1, Cluh, Rab39a,
Med25, Bphl, Ino80b, Tgfbr1, Mllt6, Gclc, St13, Ipo7, Pakap, Dtna, Iqgap2, Col15a1, Phaf1, Pm20d2, Ikzf5, Qars1, Abcb10, Cenpc1, Rrn3, Rps14, Cpped1, Med1, Trip4, Slc4a7, Otud4,
Dcaf12, Kctd11, Necap1, Usp8, Zmym2, Ralgapb, Atp6v0d1, Ephx2, Cebpg, Ctsw, Aars1, Ddit4, Bckdhb, Tanc2, Chmp4b, Abra, Rabgap1l, Ripor2, Mylk3, Hba-a2, Dhrs4, Rprd2, Setd7, Nsrp1, Sypl1,
Pop4, Phpt1, Abcd3, Med8, Gpr146, Dzip3, Arrdc4, Lsm3, Gpld1, Txlna, Zbtb35, Ppa2, Chm, Zbtb41, Seh1l, Gpd1l, Pask, Ptk2, Acox1, Mrpl13, Mark3, Iba57, Ist1, Fxr1, Ctss,
Pea15a, Limk2, Stxbp3, Ptpn6, Nup62, Ctsh, Ppcs, Tnfrsf4, Atp5f1a, Mdm2, Eif2b4, Ethe1, Pkp2, Ric8a, 2310022B05Rik, Metap1d, Atg12, Itch, Pfkl, Ndfip1, Nfkb1, Anxa5, Vipas39, Mcmbp, Dennd11,
Pmpca, Ppp1r7, Setx, Slc25a40, Fgb, Rnf213, Sltm, Tbce, Slc25a13, Pgap1, Rbm15, Zfp770, Gatad1, Wdr5, Bsdc1, Cep55, Ptbp2, Eif4e3, Aamdc, Tsc22d2, Capn15, Tpp2, Timm10b, Xrcc6, Smim12,
Myoz2, Brd8, Septin2, Suz12, Dlat, Psma1, Cds1, Ehd3, Smn1, Sla, Rtn3, Map3k2, Hycc1, Narf, Ankrd13a, Tmem156, Rexo1, Ddx6, Aars2, Ppp1ca, Akap13, Ube2d1, Rassf1, Scfd1, Ss18l2,
Aatf, Slc37a2, Ppm1g, Atp6v0a1, Stt3b, Ptafr, Vps45, Cmtm6, Epm2aip1, Obscn, Zkscan1, Tmem64, Akt2, Bpnt2, Yipf6, Zfhx3, Uty, Zdhhc15, Acss2, Clta, Clec16a, Kpna1, Ttc39b, Cnot6l, Arl6ip5,
Eci2, Ttk, Map3k20, Il10rb, Reep1, Nck1, Mfsd6, Msantd7, Rnf111, Mtss1, Nuf2, Wdr89, Stag2, Capn2, Rbl2, Rab3a, Nfatc1, Pja2, Cmtm4, Mgat4b, Slc26a2, Tet2, Sptbn1, Mtor, Mia2,
Mocos, Hells, Pnrc2, Chrna6, Hdgfl3, Malt1, Med13, Kidins220, Acsbg1, Mthfd1, Cyb5a, Luc7l2, Adar, Trim44, Glg1, Kmt2a, Pde3b, Rnd3, Flnc, Siah1a, Pex13, Zfp266, Npat, Gask1b, Med7,
Bcar3, Serinc5, Ckap5, Ppp6r3, Slc35a3, Rpf1, Rab33b, Ganc, Lmbrd2, Usp31, Mbd1, Rabggtb, Cdc50a, Nup214, Mpzl3, Chek2, Hgs, Kdm6b, Cwc25, Bcl11b, Ankrd42, Katna1, Atp6v1h, Dync1h1, Ext1,
Ilf2, Helz, Taok1, Rbfox1, Stx12, Reps2, Smchd1, Rgcc, Wwox, Sorcs2, Pabir2, Ints6, Atp1b3, Vwa5a, Frs2, Osgin2, Tnfsf8, Acsl4, Taf1b, Usp1, Lrp6, Trim37, Sdc4, Gm57852, Blm,
Get4, Plin5, Rabep1, St8sia4, Casq2, Gatc, Glce, Dffb, Tpk1, Mtmr7, Mmd, Fgfr4, Usp6nl, Chmp5, Zfp236, Ccdc186, Lpin1, Tada1, Fip1l1, Pelo, Sptssa, Lin52, Mff, Niban1, Cad,
Dusp3, Inpp4a, Cct5, Lcor, Igsf9b, Gstcd, Hyou1, Alg11, Kremen1, Foxo1, Pak6, Cd72, Gm20503, Jph1, Skp1, Fermt2, Tmem229b, Atad2, Pigm, Gstz1, Immt, Slc38a4, Shisa6, Taf8, Kras,
Folr2, Patl1, Eif4ebp2, Fkbp5, Srsf2, Ccdc127, Fabp7, Map3k13, Nova1, 2610021A01Rik, Dcaf1, Erbb3, Fbxo5, Rnf141, Ascc3, Gabpb1, Slc43a3, Brwd3, Zer1, Tor1aip2, Slc27a1, Zdhhc5, Pacs1, Qtman, Bod1l,
Rasgrp1, Wars2, Rab14, Pum2, Hdac2, Cstpp1, Aco1, Rc3h1, Il7r, Arnt, Jag1, Trim27, Zfp110, Dnajc15, Cdc25b, Mier2, Atf6b, Tmem245, Rwdd1, Ctsc, Gcc2, Ppa1, Entpd6, Zbtb1, Taok3,
Fgf2, Rfx3, Mkln1, Zfp280b, Fgl2, Eif3d, Dyrk2, Mecp2, Acaa2, Eno1b, Hsp90b1, Ythdc2, Nckap1, 2410004B18Rik, Dda1, Cog7, Ube3a, Egr3, H2-K1, Ppid, Txn2, Fn1, Srebf1, Cacna1a, U2surp,
Focad, Chtf8, Bcap29, Zfp280d, Pcdh1, Myh6, Arhgef9, Timp2, Cdkn1b, Ank3, Dcxr, Ppig, Trps1, Phlpp2, Gigyf1, Enah, F2r, Cdkal1, Nudt4, Rsad2, Zmym4, Lbr, Phrf1, Pfkfb4, Themis,
Tspan3, Tjp2, Mtf2, Hspbp1, Chn1, Smc6, Plxna1, Epas1, Smg1, Spry1, Cdkn2aip, Letmd1, Cul1, Atl2, Ndufa6, Wwp2, Heatr5a, Dvl2, Man2c1, Ubc, Ephb6, Qrsl1, Bag6, Vamp3, Dtl,
Nipal3, Vps41, Gng12, Otud6b, Etfdh, Ccng2, Snx14, Khdrbs1, Hmgcr, Dkc1, Atxn7l3, Smarcal1, Sparcl1, Dnajb5, Sardh, Nol4l, Mysm1, Iffo2, Ca4, Atp1a3, Fgl1, Zbtb33, Scyl3, Copg2, Scaper,
Hes1, Rasl11b, Izumo1r, Ndufb10, Trip12, Lysmd2, E2f8, Xab2, Rgs10, Myb, Gabra6, Ero1a, Eef1ece2, Gpam, Ankrd6, Gbf1, Igfbp7, Tial1, Abi1, Btaf1, Gsta4, Naa30, Rnf14, Rras, Trip11,
Jakmip1, Psmb8, Herc3, Gsn, Klhl13, Arl8b, Eaf1, Gprin3, Uri1, Ppif, Ubn2, C4bp, Psmd12, Itsn2, Dennd4a, Wdr37, Kif21b, Nid1, Slc35g2, Krt18, Armc1, Atxn2l, Ppp3r1, Ppp1r12c, Prpf6,
Trappc2b, Copg1, Cgas, Tor1aip1, Reep4, Cyth4, Pan2, Gars1, Ttll12, Msl1, Hjv, Muc2, Gaa, Ep400, Gltp, Fggy, Mapk14, Camk2d, Pdk4, Sp1, Eif3e, Plek, Aacs, Bap1, Adss2,
Muc3a, Hnrnpul1, Gpsm2, Dnm1l, Xk, S2bpcox16, Ppara, Bak1, Cat, Pdpk1, Tut4, Gm49368, Slc20a1, Sestd1, Acap2, Pkp3, Kars1, Prdx6, Brd1, Spsb1, Sbk3, Kcnn4, Ubb, Ncdn, Vps16,
Zfand3, Atp5mc3, Proz, Slc36a1, Ncapg, Map4k4, Gdap2, Ppm1a, Top3b, Rbm18, Cxcr4, Zfp41, Arhgap30, Sec16a, Mdh1, Kif15, Kank2, Srsf5, Wapl, Cd74, Pmaip1, Kng1, Tcf7, 5031439G07Rik, Itgb7,
Socs3, Topors, Trappc1, Shoc2, Tubgcp3, Mycbp2, Irgm1, Erc2, Acly, Foxo3, Gprc5b, Mboat2, Upb1, Nsd3, Gak, Ergic2, Vezf1, Ints7, Tyk2, Scai, Amfr, Tab2, Chst13, Srp19, Abcb11,
Pou2f1, Dmxl1, Mtmr9, Csf1, Atp13a3, Mkrn1, Tbck, Gm28036, Pemt, Crebbp, Pacc1, Yaf2, Arid4a, Arhgef11, Lrpprc, Rad50, Fgfr1op2, Thrap3, Btla, Rab1b, Ppp2r2d, Aldh3a2, Smim14, Rabggta, Arsb,
Mcm3, Casp2, Phc3, Ccdc28b, Naprt, Ptgfrn, Sucla2, Ssx2ip, Ndufs7, Mark1, Crtc2, Gstk1, Sars1, Ptprj, Gpi1, Zfp385a, Cyld, Rnf4, Aaas, Zfp954, Rcc2, Stambpl1, H2-T22, Tns1, Noc4l,
Naa50, Tcf4, Eed, Efnb2, Pygl, Rsrp1, Snx9, Ntrk3, Zfand5, Slc33a1, Ino80d, Cst3, Gm45713, Ogt, Daam1, Cog3, Klhdc3, Pepd, Rgl1, Magt1, Ski, Prpf4b, Atp6v0e2, Tmem127, Tbc1d8b,
Mki67, Supt5, Mtmr4, Hat1, Pde7a, Ang, Mylk, Agtpbp1, Pole, Gm20696, Aph1b, Trim12c, Coxfa4, Rxrg, Kdm4b, Ap3s2, Hs6st1, Nemp1, Cept1, Uaca, Cyp1a2, Cyp4a14, Kat6a, Zfp516, Cttnbp2nl,
Tmem19, Prpf3, Mfsd2a, Gtpbp2, Zfp281, Mapk1, Trub1, Dyrk1a, Setd2, Ap2a2, Fbxl5, Ubr5, Scd2, Fgf13, Ptk2b, Amer1, Lrrc3, Adrm1b, Mrps35, Mtpn, Hmgxb4, Ash1l, Kctd18, Opa1, Col14a1,
Dpy19l4, Zfta, Fam193a, Lcorl, Got1, Ift70b, Cant1, Tgfbr2, Cd300a, Derl1, Mrpl44, Ppm1l, E130308A19Rik, Slfn2, Golga1, Sf3a3, Dnajc18, Cog4, Ypel5, Ptov1, Phlpp1, Myl12b, Fig4, Pogz, Ulk1,
Sema7a, Mtmr1, Tap1, Bnip3l, Ifi47, Nek6, Crebrf, Arhgef3, Rpl4, Rps6kb1, Uqcc6, Nsmce1, Rnf41, Cav2, Ncapg2, Nars1, Cdc37l1, Ncoa3, Slc16a10, Mavs, Dgkz, Snw1, Lpl, Fh1, 2310030G06Rik,
Ywhae, Ctsb, Ss18l1, Jmjd6, Baz2b, Ccdc71, Txndc17, Tmbim6, Ppp2r5e, Chmp3, Slc37a4, Dynll1, Angptl3, Acsl3, Ripk1, Rnf20, Dcun1d4, Pitpnc1, Eif4g3, Tex2, Zbtb25, Macroh2a1, Ehhadh, Slc39a9, Avl9,
Cmtm3, Gtf2h1, Cln8, Aplf, Apaf1, Taco1, Maip1, Prrc2a, Hba-a1, Gimap3, Marchf2, Trap1, Nup88, Hykk, Pwp1, Stmn2, Elovl2, Cth, Nfkbia, N4bp1, Myh9, Sirt2, Stat4, B3galnt1, Plaat3,
C1s1, Elk4, Dtwd2, Atxn1, Uqcr11, Mybl1, Mctp2, Ltbr, Ccnd3, Sp100, Fpgs, Dmtf1, Ankib1, Taf6, Pcm1, Ubox5, Sec14l2, H2-DMa, Flna, Pgcka1, Nomo1, Cfdp1, Mvb12b, Jade1, Adamtsl3,
Oasl2, Podxl, Dipk2a, Atp5f1d, Hook1, Sh3bp2, Hmox1, Zfp473, Sppl2a, Celf1, Myo1e, Il6st, Urb2, Zfp871, Cacna1c, Klhl7, Gnaq, Fam193b, Hbp1, Rrp12, Cxadr, Lipc, Bend4, Gdi2, Glrx2,
Synrg, Rcbtb2, Nol9, Ehbp1, Miga1, Snrpc, Zdhhc21, Ssh2, Glyr1, Ccng1, Mgll, Dhcr24, Efna2, Spcs3, Lcmt2, Zkscan4, Mdfic, Pik3cd, Abhd14b, Kif18a, Trim32, Psmd1, Epb41, Gm20547, Lzts3,
Coq8a, Hif1a, Zfp362, Rnf144a, Kpna4, Hmgcl, Nop2, Dcp1a, Stip1, Med6, Sh2b3, Prlr, Zfc3h1, Ccnt2, Prickle3, Tsc22d3, Prkcd, Ints12, Lin54, Pwwp2a, Dnaaf9, Rbm39, Ccpg1, Marchf6, Lmod2,
Vps35, Hadhb, Ctsl, Ramp2, Osm, Rgn, Rbpj, Ccr6, Mtmr12, Adam9, Pik3cb, Nup160, Bace2, Bbs2, Cpsf6, Wiz, Orai1, Smc4, Dpep2, Nlrc5, Trim63, Kif20a, Cnbp, Mtarc1, Tmem135,
Sipa1l2, Rnf34, Marveld2, Ubxn7, Slc6a13, Senp2, Abl2, Vrk1, Psme3ip1, Slc7a11, Cpsf1, Arap2, Huwe1, Lims1, Exoc6, Pros1, Pals1, Smg7, Znrf3, Skp2, Crebl2, Gbp7, Cbll1, Itk, Atr,
Ttn, Ppp6c, Fry, Abcc6, Pts, Zfp1, Thy1, Dhx35, Tbccd1, Lama5, Samtor, Chic2, Slc4a4, Cisd3, Rere, Sdha, Stc2, Lrp4, Cdk5rap3, Rfc2, Fubp1, Cald1, Zfp217, Igf1r, Ap1s3,
Adam17, Larp4, Usp32, Trappc4, Usp24, Mcl1, Ncald, Atm, B3gnt2, Atraid, Ccdc50, Sfxn1, Fam241a, Prkar1a, Commd10, Zfp518a, Fgd4, Tor1b, Cnot2, Tdrp, Ythdf3, Baz1b, Fyco1, Atl3, Arhgap31,
Asxl2, Lss, Mrpl58, Anp32a, Sirt1, Mmadhc, Cep97, Abcg2, Pcx, Cmya5, Gna13, Exd2, Mecom, Ubr1, Gnpda2, Ocrl, AI182371, Acot9, Il2rb, Cep44, Cd82, Lta, Lrp13, Ell2, Iqcb1,
Pald1, Sbno1, Ppm1b, Zfp983, Cmas, Eps15, Pigk, Slc9a6, Vta1, Lrba, Nfxl1, Oxsm, Gpc4, Suclg1, R3hcc1l, Ubr2, Sumf1, Nrip1, Zbtb48, Tmem123, Numb, Comtd1, Chchd10, Ndufa2, Ptgr3,
Pcmt1, Lsm14a, Ndufaf8, Ssr3, Evi5, Relch, Mtch1, Ttyh1, Esyt2, Fyn, Nectin1, Rnf181, Pkia, Flvcr1, Zc3hav1, Trrap, Denr, Sdr42e1, Clstn3, Ets2, Pdpr, Dicer1, Mideas, Resf1, Naa15,
Baz2a, Mrrf, Ssr2, Cacng2, Pacs2, Iqgap1, Slc39a11, Edem1, Vamp8, Nnt, Zfp866, Agps, Steap4, Rbm3, Ckm, Kat2b, Tmem87a, Syt11, Trpm7, Aldh1a7, Coq6, Prg4, Itgb6, Armc8, Gsk3a,
Rassf5, Chek1, Fosl2, Plekha3, Nelfcd, Tnfaip2, Cers2, Hk1, Klhl20, Map4, Adam10, Stam2, Prkca, Timm50, Imp3, Atp5pf, Tceanc2, Ids, Calm3, Nckap1l, Smarca2, Sec11c, Dpp8, Pcsk7, Cd300lg,
Rmnd5a, Zcchc14, Arhgap32, Flnb, Ostf1, Atf7, Abtb2, Tmem9b, Eno3, Xpa, Ctdspl2, C2, Rbm26, Mtf1, Dusp1, Sympk, Ap5m1, Chchd2, Melk, Rapgef6, Igsf21, Rnf169, Cyp27a1, Ebf1, Phyhip,
Cuedc2, Slitrk4, Amigo2, Syt2, Bicd2, Slc2a6, Myo1f, Snrpd3, Clic4, Acvr2a, Insr, Mgat5, Ess2, Edem2, Pikfyve, Cpe, Syne3, Ppm1k, Gm28778, Vps29, Myom1, Slc25a36, Zfyve28, Ppp1r3f, Pdlim5,
Irf1, Atxn3, Arrdc3, Chfr, Washc2, Iars2, Me2, Gm37988, Nxt2, Sgcb, 2510039O18Rik, Sp140, Itgb2, Pafah1b2, Serpinf2, Rassf3, Rab12, Ppp1r13b, Cldnd1, Ssrp1, Depdc5, Glrx, Brpf3, Srsf4, Cobll1,
Slc1a2, Fgd3, Kif1c, Snx18, Tbkbp1, Ptpn5, Atp11b, Ralgapa2, Ccr4, Limd1, Cpt1b, Kantr, Rbbp6, Serpina3n, Atp6v1a, Alkbh7, Tirap, Scarf1, Tmem178b, Rasa1, Gtf3c4, Scfd2, Kif14, Uimc1, Ash2l,
Macf1, Zfp655, Sfmbt1, Plekhh1, Zbed6, Ppfia1, Senp7, Reep3, Exosc3, Mlx, Tubgcp5, Fcho1, Vps8, Mapk9, Supv3l1, Cfap97, Lbh, Gab1, Idh3b, Ezh1, Zfp62, Cops4, Pdcd6ip, Azin1, Tes,
Csrp2, Zc3h7a, Agfg1, Plekhm3, Psmd13, Rab4b, Wdr81, Zfp87, Hipk2, Art3, Plaa, Egln1, Rbsn, Cxcl12, Ces3b, Epn1, Rsf1, Foxk1, Taf5, Cysltr1, Trim28, Cdca7l, Zbtb14, Pon1, Chdh,
Abcb1b, Hif1an, Pbrm1, Nop53, Rundc1, Ap2a1, Fam169b, Syt4, Gpatch8, Lrrc8a, Fxyd7, Gmfb, Gabpb2, Cog5, Ggta1, Abl1, Plekhf2, Klhl42, Eif5, Mindy2, Gc, Kif1b, Rusc1, Atg4a, Canx,
Yars1, Stx16, Pold3, Ints3, Snapc3, Rnf19b, Cd247, Mtrex, Phb2, Dlst, Klf6, Gpc3, Atn1, Pmpcb, Mpp7, Sfmbt2, Hmox2, Wrn, Samhd1, Ptpn3, Ubap2l, Ptp4a2, Gal3st3, Cacnb2, Agl,
Itm2b, Slc12a2, D3Ertd751e, Ube2f, Map1b, Ubap2, E2f3, Ccdc25, Cyp2d26, Vps13c, Bcr, Pdcd11, Arih1, Lman1, Ca8, Gna12, Slc35b2, Vcp, Tubb2b, Rpl8, Wdr82, Dnm1, Hspa4, Sema4d, Myh7,
Nr6a1, Adam4, Exoc4, Dph6, Irag2, Deptor, Tbl1xr1, Nfyc, Dhdds, Rasgrp4, Cabin1, Exoc2, Sema4g, Rilpl1, Txnip, Bccip, Phactr4, Naa60, Fgf14, Ipp, Cdca4, Dixdc1, Utp14b, Gbp4, Cinp,
Nek2, Hsp90ab1, Ndfip2, Fut4, Harbi1, Acox2, Adnp, Lix1l, Smc5, Degs1, Sgo1, Lmna, Ccny, Zbtb7b, Pkn2, Atxn1l, Sgms1, Vpreb3, Srp68, Exoc5, Net1, Mex3b, Mcph1, Taf1, Mob1a,
Esco1, Urgcp, Crip2, Gphn, Rnf145, Pus10, Apmap, St6gal1, Bltp3a, Bcar1, Zfx, Prkd2, BC005537, Adgre5, Rad1, Dgkd, Me3, Grn, Grm5, Rnf220, Frmd4b, Il1rap, Ppp2r2a, Arl6ip6, Kri1,
Ppil4, Prkcsh, Cbx5, Hgsnat, E2f2, Satb2, Hk2, Smarcad1, Esf1, Nlrp6, Kynu, Eif4g1, Atp7b, Rars2, Smad7, C2cd5, Actn2, Mnat1, Ankrd50, Vwa8, Dennd6a, Abca8b, Cse1l, Man1a, Srek1,
Trappc11, Sema3f, Usp46, Sf3b1, Hmbox1, Arfgef1, Rbm22, Slc25a15, Tnfsf4, Elp1, Myo1c, Parg, Dsp, Ank2, Stard3, Zfp599, Msmo1, Nrap, Ptms, Ddb1, Ptpn2, Nvl, Gpm6a, Nin, Eif2b3,
Dynlrb1, Ikbkb, Satb1, Sike1, Grk5, Casp8ap2, Mthfd1l, Gxylt1, Spred1, Atp5po, Osbpl8, Kdm5a, Prune2, Nsmf, Galnt2, Klhl31, Dusp16, Tbrg1, Ipo13, Hspa4l, Ro60, Smyd5, Abcg1, Dpysl3, Agap1,
Arf2, Pitrm1, Etfb, Msr1, Rfc1, Serpinb6b, Rpn1, Kif5b, Dph5, Kbtbd2, Rmi1, Decr2, Csde1, Dennd5a, Tmem263, Uqcc2, Ube2b, Sar1b, Fzd6, Pik3ap1, Nktr, Ap1s2, Poc1b, Cyp2c68, Slc38a7,
Alg10, Nol12, Atp6v1b2, Dcbld1, Mark2, Rpl34, Rapgef1, Wwtr1, Ark2n, Tnik, Slfn8, Pglyrp1, Zfp748, Pif1, Dntt, Tnrc6c, Dclk2, Cdk8, Lrp1, Cab39l, Tmed9, Ambra1, Pabpc1, Tmem67, Gskip,
Polr3c, Iglon5, Vps52, Arl2bp, Cstf2t, Gcn1, Ccser2, Ppp4r3b, Plin4, Rgmb, Gsr, Lamp2, Phf14, H2-T24, Rab30, Plcl2, Angptl2, Rrbp1, Ptp4a3, Slco1b2, Prkcq, Ankhd1, Champ1, Calr, Fbxo21,
Add1, Lyst, Rab11fip2, Mgarp, Grhpr, Aldoc, Ogfrl1, Parp9, Actr6, Adprhl1, Phf5a, Ak4, Gale, Dusp18, Myorg, Anp32b, Impa2, Ddb2, Nsf, Anxa6, Ank1, Rp2, 1110059E24Rik, Zfp865, Fignl1,
Gata6, Pdrg1, Top2b, Srpra, Babam2, Notch1, Prr14l, Parp1, Ppil2, Cox4i1, Ubqln2, Slc16a2, Mtch2, Clec4f, Crbn, Cdh5, Mtarc2, Polr2a, Picalm, Akr1c14, Fbrs, Chd8, Tln1, Abcg5, Clk1,
Zfp664, Kif23, Sorl1, H1f2, Tmem60, Zfp759, Cdt1, Pdia6, Zfp869, Anapc16, Tcp11l2, Cers6, Gpr68, Hnrnpul2, Strap, Ldha, Prmt2ip, Parva, Mix23, Sepsecs, Plxnd1, Zfp72, Rap2c, Clec4g, Ube2k,
Hdgfl2, Nr4a3, Nucleolin, Mrtfa, Pparg, Lyar, Piwil2, Cfap298, Jmjd1c, Ccr5, Rnf130, Fbxw2, Ulbp1, Zdhhc20, Mrpl1, Cops2, Ca3, Pdcd6, Rmnd5b, Secisbp2l, Tkt, Nrp2, Apoh, Slc25a16, Traf6,
Sik2, Smim11, Ckap4, Cbl, Snrnp40, Plcb1, Rapgef4, Npc2, Dock8, Cmbl, Ipo5, Golt1b, Map4k3, Cadm3, Dock2, P2ry2, Mbd6, Zfand6, Hnf4a, Slc30a7, Larp1, Grap, Echdc1, Dnajb1, Cln6,
Atp1b1, Ttc17, Slc4a1ap, Mrc1, Vgll4, Cd36, Tpcn1, Septin4, Megf9, Bahd1, Parp6, Neo1, Gimap4, Ddx47, Ppp1r21, Notch2, Ankrd44, Abcf2, Fam222b, Tox4, Fgg, Sun3, Stxbp5, Pitpna, Fnip1,
Maf1, Elf1, Cpne3, Klhdc2, Mau2, Nab1, Scarb1, Vasn, Tm9sf4, Tgfb3, Rnf6, Camk2a, Gfpt2, Lrrc41, Atp11a, Runx1t1, Grpel1, Rtl10, Smarcd1, Grap2, Ifng, Cd28, Cacul1, Stau2, Dpysl2,
Timeless, Ap2s1, Arpc2, Mdn1, Rock1, Pygm, Eif3c, Zftraf1, Brat1, Map3k7, Helz2, Pnp, Acbd5, Adh5, Tbc1d7, Prrc2b, Mrgprh, D2hgdh, Btd, Vps4b, Casd1, Slc41a2, Nnmt, Gatb, Arel1,
Agpat4, Eid1, Trp53bp1, Csnk2b, Aadac, Camsap2, Riox2, Stam, Epha5, Slc35g1, Ptger4, S100a4, Gnb2, Clcn5, Trappc10, Srrt, Rab40c, Layn, Mxd1, Smad1, Zzef1, Nsun4, Cyp51, Nfasc, Mat2b,
Tm6sf1, Stat3, Cpsf3, Pcbp2, Gpr174, Laptm5, Zfp287, Sirt4, Epb41l2, Cadps, Lrrc59, Por, Mllt10, Mapk8ip2, Cdk11b, H1f3, Wbp4, Prr12, Eif1ad, Elp3, Oit3, Rnf38, Pdcd7, Lrmda, Arhgap6,
Swt1, Tsn, Zkscan3, Tmem183a, Zfp442, Rab5c, Ccnf, Ppp1r10, Galnt7, Ankrd13c, Abi3, Syt5, Emc8, Nans, Coa5, C9, Tmem39a, Aco2, Fzr1, Mdm4, Pdia4, Pcca, Wdr45b, Atp2a2, Tmod2,
Nfia, Setd5, Spag7, Cnot10, Paxip1, Sdcbp, Fam117b, Raf1, Tatdn2, Ube2j1, Col18a1, Khdc4, Tmem59, Icos, Dnajc14, Ipcef1, Dennd2c, Dnajb4, Slc25a47, Hspb7, Ralbp1, Sec22a, Socs4, Hspa9, Usp45,
Ap4e1, Rad54l2, Slco3a1, Cask, Usp7, Ubp1, Ppp1cb, Cars2, Cacng4, Ipo4, Ube2h, Lpxn, Dhx9, Fam185a, Rasal3, Ruvbl2, Fkbp7, Itga6, Cyb5b, Ankrd17, Phf20l1, Itga4, Mrps7, Atf6, Itih2,
Pnpo, Stim2, Papola, Klhl24, Epb41l1, Sgpp1, Cideb, Ipo11, Raph1, Slco1a1, Ptchd1, Marchf8, Socs5, Tm9sf3, Cenpe, Gab2, Ccdc18, Shprh, Fbxo11, Zfyve26, Sdf4, Mid2, Rrm1, Shcbp1, Ttc33,
Mast4, Tmx3, Atp8a1, 9530068E07Rik, Kat7, Lyn, Coq9, Mnt, Rara, Fam168b, Zfp106, Nek7, Lrrc58, Itgb3, Vcpip1, Tubb5, Tom1l2, Nrxn1, Clic1, Snx12, Hsd17b12, Pigx, Fam111a, Ubn1, Hsdl1,
Stx5a, Trim56, Psmb10, Nt5dc1, Ago2, Smim7, Plekhm1, Map4k1, Golph3, Mturn, Ctdsp2, Smad4, Edc3, Gnl2, B4galt1, Trmt13, Tmem168, Onecut2, Dock11, Prdm16, Pbld2, Lnpep, Tbl2, Itpk1, Crem,
Dnajc16, Gm28035, Acadvl, Atp1a2, Nsd1, Gimap6, Kbtbd8, Asns, Anpep, Top2a, Farsb, Kmt5a, Slc4a11, Fam222a, Fhod1, Nsmaf, Kpna3, Slc5a6, Alkbh5, Tbcel, Ncan, Dhrs3, Paics, Col6a2, Slc25a24,
Iqck, Sft2d2, Zfp180, Paf1, Irf2bp2, Paip2, Hspe1-rs1, Pgm3, Acot8, Gpn2, Firrm, Mapre1, Skic2, Yme1l1, Hilpda, Kpna6, Csnk1g3, Paip2b, Castor2, Syne2, Marchf7, Adh4, Fam219a, Hadh, Afdn,
Acsl1, Zbtb10, Laptm4a, Bmpr1a, Scaf8, Aup1, Aldh7a1, Eif2a, Lars2, Patj, Gse1, Atp8b2, Gtf2ird2, Rfx7, Ptpn4, Slc9a1, Atp2b1, Sdf2, Cdk6, Cep85, Plekhj1, Pank1, Vapa, Xiap, Mal2,
Slc25a20, Camkk2, Plg, Dynll2, Smg8, Micu3, Cyth1, Pag1, Dtx3l, Tstd2, Shroom4, Snx2, Zfp280c, Ei24, Mitf, Rnf152, Peli1, Akirin2, Nek1, Zbtb18, Rapgef2, Pgd, Med12l, Wdfy3, Clock,
Pias1, Ogdh, Mia3, Orc5, Chml, Cggbp1, Ice1, Tsc1, Hapstr1, Pi4ka, Pex2, Akr1c6, Lsm12, Glipr2, Samm50, Kif5c, Tpd52, Zfp831, Cd9, Skida1, Akap11, Rasa4, Incenp, Dus2, Rap1gds1,
Abi2, Etnk2, Tnks, Bcl2l13, Cemip2, Taf10, Asb15, Snrnp200, Trim26, Swap70, Zwint, Snrk, Abhd13, Vars1, Actb, Rcan2, Syce2, Smarca5, Arhgap1, Kmt5c, Ctdspl, Kmt5b, Ddx23, Klf13, Twsg1,
Zfp143, Fndc3a, Gmcl1, Rsbn1, Cfh, Zkscan14, Dmpk, Dut, Sppl3, Raver1, Gtf2e1, Dnmt1, Braf, Taf13, Rest, Mob1b, Zfp595, Cct7, Mcur1, Gdi1, Ranbp6, Alcam, Nfs1, Stx17, Arhgap18

microRNA: mmu-miR-27a-3p
